Disease: leucine-sensitive hypoglycemia of infancy
Species: Rattus norvegicus
Database: Alliance of Genome Resources disease annotations
Description: An amino acid metabolic disorder characterized by development of hypoglycemia after high-protein feedings or leucine infusion that has material basis in heterozygous mutation in the SUR1 gene on chromosome 11p15.1.
Identifier: DOID:0112262
Synonyms: leucine-induced hypoglycemia; LIH
Parent terms: is a autosomal dominant disease; is a amino acid metabolic disorder; is a hypoglycemia
Evidence codes: IEA electronic annotation

Associated genes (1):
- Abcc8 (ATP binding cassette subfamily C member 8): implicated via orthology, IEA based on ABCC8 (Hsa)
